Organism: Homo sapiens
Source: ChEA3 tissue library, cervix
Content: genes co-expressed with the factor in samples of this tissue

Co-expressed genes (300):
SLC26A8, LIN7A, TEKT2, AC096775.2, CCN6, RPS4XP11, RP11-496H15.2, KCNN1, TP53AIP1, RESF1, HMGB1P3, CTD-3105H18.14, ZBTB8OSP2, SIRPB1, SNHG33, HCN1, P2RY13, TXLNGY, KRT26, FMO9P, RP5-1174J21.2, DNAH3, CCDC163, ERMN, MTCO1P25,
DHRS9, CLXN, TMEM176A, AC005752.10, BIN2, CWC25, FOLR3, CCDC28A, NRBF2, RNASEK-C17orf49, LYL1, CMTM2, C2orf15, CEP19, RP4-765C7.2, THYN1, RUBCNL, CLEC4A, HMGB1P8, H3-5, HSCB, NAMPTP1, RP11-208P4.1, FAAP24, VWC2,
FBXO36, COQ7, FPR1, CASS4, RPL34P18, RAX2, CNEP1R1, ANKRD30B, GPR82, HRH4, VNN3P, CXCR2, DYNC1I1, RPS10P16, ARL11, MIOX, RP11-331G2.6, NMI, CABP1, BCL2L15, RP11-231P20.2, RP11-26H16.1, RABIF, ABC7-42404400C24.1, MNDA,
CNBD2, TPM3P4, CIDECP1, FAM197Y7, SERPINB10, TTC9C, ADGRD2, RP11-685B14.1, DEFA3, PROK2, SFT2D3, RPL35AP35, AGBL4, DPEP2, LYVE1, CPVL, RP11-313E4.1, FCGR3B, RNF149, CCDC62, LILRB2, C1orf141, SAT1, THAP5P1, FBXO6,
CNGA1, LITAF, FSAF1, ARG1, RP11-864N7.2, ARL14EP, DDX10P1, RP11-454F8.2, NKG7, RP11-730A19.5, TRPM6, IL23R, RP11-440K22.1, R3HDM2P2, SRGN, OSBPL6, CTBS, CFP, SELL, F2RL2, CDC40, TXK, CMC1, CXCL5, RP11-73B8.1,
CFAP68, TTC32, LST1, ZNF157, IPO7P1, RGS2, RPL3P13, RP11-365F18.3, MRPL33, ZRSR2, SDHAF4, GCA, SERPINA1, UBE2B, HYAL4, LYPD5, ACKR2, ZSCAN16, PSMD10P2, CD300LD, LRRK2, CXCR1, APH1B, ETFRF1, HTR7P1,
GIMAP2, RP11-44D5.1, WAS, RP11-209M4.1, INTS6P1, PINLYP, TMEM169, CCL18, MORN2, TNFRSF17, CPPED1, DNAAF11, SNTG1, B3GNT6, ZNF69, ACOT13, OSM, RP11-466F5.3, EVI2B, RNASET2, EMC2, MANSC1, ERICH1, AC105342.1, GRK7,
CSF3R, SYTL3, MIA, PTCHD1, CNTD1, RNF13, GIMAP1, TMEM167B, PRR27, ERV3-1, PRR29, RP11-567M21.3, AMZ2P1, CYSTM1, MXD1, CIRSR, DYDC2, ZNF215, XRCC4, HNF1A, LURAP1, NFKBID, LCTL, PINX1, DERL2,
CD14, ODAPH, RPL3P8, RPL17P44, RPL3P12, MDH1B, ASAH1, ARSK, RPL34P26, DNAI7, TCHP, PDLIM1P4, RPS10P28, RP1-89D4.1, IL1R2, SCNM1, ATP1B4, APOA2, FCRL4, RP11-452K12.6, TBP, C19orf38, GZF1, CTD-2550O8.7, CTD-2547L16.3,
ZNF425, RP11-465N4.2, TCN2, H3-3B, GK, LILRB4, ZNF334, RPL21P13, SLC22A11, INGX, RP11-382N13.1, TMEM130, POU6F1, CTD-2521M24.4, MS4A4A, CCNH, LILRA1, TAF12, EXOC6, ATG3, CLEC2B, PCDHB2, CD300A, RP11-153M3.1, ARID4A,
NCF4, COX14, AL360294.1, MYNN, ACBD7, ZNF662, EML6, NAMPT, MYO15A, CDH17, THEMIS2, AOC4P, OSER1, TRAPPC2B, CTC-539A10.7, GPR65, DAND5, CKLF, PPP1R17, HSPE1P10, CTD-2062A1.2, MAP1LC3B2, CTLA4, RP11-358L22.2, RPL3P7,
JAML, RGPD1, IL17F, SEC61B, CDC42P5, CARD16, KATNBL1, RP4-576H24.2, HCK, RPS18P13, RP11-32P22.1, TMEM71, BTN2A1, RP11-492D6.3, ACTG1P17, YWHAQP7, RP11-323C15.1, AC005189.6, RPL21P4, HVCN1, RPL34P3, ZNF733P, RP13-313G19.2, RP11-420K14.2, RPS6P21

Transcription factor: ZNF2 (zinc finger protein 2)
